Organism: Mus musculus
Source: miEAA, NPInter precursor

microRNAs (2):
- mmu-mir-132
- mmu-mir-212

microRNA set: NONMMUG014850
